Organism: Homo sapiens
Source: Harmonizome dataset GO Cellular Component Annotations 2023
Set type: cellular component
Association: gene-cellular component associations from curated gene annotations
Measurement: association by literature curation

Genes (12):
- ABCA1 (ATP binding cassette subfamily A member 1)
- ABCA13 (ATP binding cassette subfamily A member 13)
- AP3B2 (adaptor related protein complex 3 subunit beta 2)
- APPL1 (adaptor protein, phosphotyrosine interacting with PH domain and leucine zipper 1)
- AQP8 (aquaporin 8)
- EGFR (epidermal growth factor receptor)
- ITSN1 (intersectin 1)
- ITSN2 (intersectin 2)
- PLCG2 (phospholipase C gamma 2)
- RAB29 (RAB29, member RAS oncogene family)
- SLC5A1 (solute carrier family 5 member 1)
- TYRP1 (tyrosinase related protein 1)

Gene set: intracellular vesicle
Link: http://amigo.geneontology.org/amigo/term/GO:0097708
